SNAI2 (snail family transcriptional repressor 2)
Homo sapiens, ChEA3 tissue library, ovary

Content: genes co-expressed with the factor in samples of this tissue

Co-expressed genes (299):
METAP1D, RTN4, DNMBP, ANO6, RABEP1, CNRIP1, RP3-403A15.5, ZP1, ARHGAP42, PRKCA, PHF10, CCBE1, RIPPLY2, PAXBP1, CTNNAL1, SEMA7A, ACLY, ECI2, PCNPP3, CTB-60B18.15, MSRB3, E2F7, MYO1B, RP11-589M4.4, CGB8,
CTB-60B18.17, USP12, ELOVL5, SEPTIN14P8, MAP4K4, RP11-153F5.3, RP1-206D15.5, TRAM2, NTNG1, CBFB, RP11-110I1.5, SRPX, RP11-314A15.2, ANTXR2, ANXA6, TOX2, RP5-874C20.8, SCML2P2, CHST11, CH17-248H7.2, NKX2-6, TMEM200A, UNC93B4, FERMT2, AC010547.9,
RP3-468K18.6, GSTM3P1, USP13, DUSP5P1, LLNLF-191C12.1, PFN1P6, MOK, OR7E43P, C6orf120, DSTNP1, HBBP1, NUDT11, AP2B1, GNA12, ZNF281, RP11-752P2.2, PFN1P4, RP11-326C3.16, ACSL4, GJA1, LRRC8C, RP11-740N7.4, UAP1, PRSS23, PLPP7,
EMP1, RP11-96O20.4, HOXB2, VCF1, AC010525.5, TDG, NAP1L4, WDR44, RP11-452J6.2, IGLV5-52, DDR2, MOSMO, ADAMTSL1, KRTAP1-5, VIM, PTX3, ITPKA, BTAF1, MCL1, AGPAT5, PRKACB, NBPF8, SRSF1, AC008753.3, ZNF697,
ELL2, CAPRIN2, CMAS, TRIM35, FHOD3, RGS4, TMEM181, TCAF1, SPOCD1, CDC14B, ZCCHC14, RNFT1, PHB1P9, KRT79, GPATCH11, ADAM23, DDX5, RP11-427P5.3, CTB-60B18.10, CCDC28A-AS1, ELK3, PNMA1, LRRC17, FBXO30, BAGE5,
MBTPS1, S100G, CCDC70, FEZ2, GOPC, AP3B1, EDEM1, RPL13AP5, ASB1, SLC20A1, WASF1, OR5BA1P, SYPL2, DDX42, SLC35G1, SNRPGP14, ARHGAP24, NAP1L3, RUSC2, CCNL2, MOCOS, UBQLN1, SGCZ, HNRNPDL, RP11-340E6.1,
NIPA2, ZNF189, NRDC, JAM3, CAPN2, KCTD4, SLBP, TIMP1, ATP8B2, RP11-1113L8.2, PKIA, RUNX2, DYNC1LI2, CUL4B, SNRPGP4, RP11-734C14.2, PHLDA1, DNAJC1, RP11-155G14.5, RP11-206L10.17, SMARCA1, ANKRD34A, MRTFA, TICAM2, SPANXC,
CDRT15, SLC19A2, TMX3, SEPTIN7, ZC3H7A, EXTL2, CYP51A1P2, IPO5, KLHL4, CDRT15L2, MBOAT4, ALX1, PCOLCE2, APPL2, DPY19L1, PGBD1, RDX, PSD3, GOLGA8A, SLC9B2, ABLIM3, FAM156A, TEX56P, GREB1L, HSD11B1,
FLNB, DLX1, HOXB7, AC013461.1, KIF25, ARMCX3, HOXB6, CACNA2D1, DLC1, GBE1, SLC47A1, RBFOX2, ZEB2, FUBP3, RP5-1055C14.6, GLIPR1, ALDH3A2, AC021106.1, LRRC8A, SUPT20H, DLX2, DHX33, ARHGAP18, GTF2IP6, PSMC3IP,
HMGCR, TLCD4-RWDD3, MGARP, KRTAP1-1, TBX2, ABHD5, OCRL, RPL23AP64, BASP1, TRPC1, RP11-927P21.9, PSMD1, MAPKAP1, RP11-89K11.1, FAM120A, GS1-304P7.2, RASAL2, SMC6, CTB-50E14.5, RPL17P46, DKK1, MXRA7, TEX15, DIS3, USP47,
CCDC88A, TGM4, SH3KBP1, SYNJ2, PRPS1P2, FOXL2, ZFAND5, CLMP, MAP3K14, RP1-125I3.4, INHBA, OSBPL6, EPB41L2, CH507-42P11.2, ANXA5, HGS, DCBLD1, NUP188, OTUD3, SLC45A1, C1QL3, COG1, MTNAP1, STRIP2, SOCS2,
PLA2G4A, ARPC4-TTLL3, SCARB1, RP11-49I11.3, TRBV26OR9-2, MSANTD3, HSD3B2, STAR, TWIST1, MTMR2, C2CD2, RP11-405L18.4, SIX1, SKIC3, RP11-22B23.2, LACC1, GLI3, FAM168B, SPHKAP, ST3GAL4, GASK1B, FKBP5, RP11-474L23.3, EWSR1
